Organism: Danio rerio
Source: Alliance of Genome Resources curated wild-type expression
Aspect: zebrafish anatomy

Genes expressed here (2):
- myhz1.1 (myosin, heavy polypeptide 1.1, skeletal muscle): (Hatching:Pec-fin, RNA in situ) PMID:24523292; (Larval:Protruding-mouth, RNA in situ) PMID:24523292
- myhz1.3 (myosin, heavy polypeptide 1.3, skeletal muscle): (Larval:Protruding-mouth, RNA in situ) PMID:24523292; (Hatching:Pec-fin, RNA in situ) PMID:24523292

Structure: somite 15
Undifferentiated mesodermal component of early trunk segment 15 or metamere, derived from paraxial mesoderm; forms the myotome, sclerotome and perhaps dermatome.
Identifier: ZFA:0000852
Parent terms: is a somite
